Gene set: hsa-miR-4762-3p
Species: Homo sapiens
Database: Harmonizome dataset TargetScan Predicted Nonconserved microRNA Targets
Link: http://www.targetscan.org/cgi-bin/targetscan/vert_70/targetscan.cgi?mirg=hsa-miR-4762-3p
Set type: microRNA
Association: target gene-microRNA associations predicted using nonconserved miRNA seed sequences
Measurement: association by computational motif search

Genes (678):
ASPN, CABP4, NET1, DDX59, TANC1, AP1B1, MME, TTC9C, ABCD4, PRMT2, NHLRC3, ZNF75A, PRAMEF4, RPL13A, GLRA4, CCDC34, IHO1, LRCH2, SHE, DIO1, PRAMEF9, PRAMEF5, LOC100289561, MS4A6A, NHS,
MGLL, SHC4, PRAMEF15, RGS13, ZBTB20, ZNF546, EHF, ZNF624, PRAMEF11, SRBD1, TGDS, MINAR1, FAM20A, PCSK1, NUP43, BAG3, PRAMEF19, COL5A2, NOAZFP, B3GALNT2, PRXL2A, LINC02906, AGBL2, R3HCC1L, PRAMEF14,
MCTS1, SMG7, RGS17, LOC391003, ACSM2B, HTR1F, SETD3, SYAP1, ZNF860, ZNF765, C9orf85, SLC35C1, WWC2, MRPS7, MAP9, TBX18, TMEM41B, AP4S1, MBD5, TSPAN12, ZDHHC17, TUT7, GTF2IRD2B, PCNP, QPCT,
LOC400736, VEPH1, ABI1, HOXA10, FRG2C, SLC30A6, GTF2IRD2, DPYD, VEZF1, FRG2, MACROD2, MATR3, ZBTB41, PIP4P2, APOL6, IPO8, NAIP, MOB3B, AK3, XKR5, ZNF705A, ZNF705D, PYROXD1, SLC35A5, MRPL42,
APLP2, CLDN20, CLSTN3, ERBIN, POLR2J3, PLXDC2, MPP3, GLYAT, SCAF11, CES5A, BRCA2, NUDT9, ASCC3, B3GLCT, B3GALT6, JRKL, SEPTIN6, TMEM167A, VIRMA, OR2H2, BID, PARP15, SLC25A15, SVIL, EOGT,
TMPRSS11A, POLE, SNX16, TRAM2, TIGD3, HOXB13, PTPN22, B3GAT1, ARL2BP, SERPINB7, DMRT1, CHST4, TNFRSF21, PAH, PEX5L, RPS6KL1, TRIM48, RTKN2, TAS2R20, ZNF12, KHDRBS3, C22orf46P, HS3ST5, MRPL58, HIBCH,
SNAPC1, BACH1, ZNF675, TSPAN13, ZFP28, FLG2, WDFY2, PRAMEF1, PIM2, EIF1AY, FPR1, GRIN2A, SBF2, AHCTF1, TUFT1, CNOT7, PIGN, ZNF565, ZNF551, HAUS5, MPEG1, RAB9B, ZNF208, LANCL2, JMJD1C,
ETNPPL, EMB, MYNN, SNED1, HSD17B11, MCHR2, MYO5B, ZNF816, MYO5A, SCML2, GUF1, CLCC1, LRRC31, SLCO4C1, ZNF480, COA1, DLAT, GABRB3, HSF2BP, MSL3, GUCY1A1, AFAP1L1, ZFX, FGF12, FAM133B,
TM4SF18, PTPRO, GEM, MBD4, GALK2, PDE8B, STXBP1, SLC35E3, SPATA31D3, UBE2J1, SMARCA5, TOGARAM1, ACSM2A, SPATA31D4, TXK, SAXO2, PEX3, LPGAT1, ASB7, ETFA, LYRM1, ZSCAN31, FTH1, PKDREJ, CDV3,
NFE2L3, ERO1B, TOMM7, ECHDC1, MAN1C1, FRMD4B, AGMO, TIAM1, HNF4G, ANKLE2, CPA3, KIAA0232, TM6SF1, SFRP4, CAND2, ATP2A2, TTC17, GLO1, NAP1L2, NDUFS1, SUZ12, POGK, DGKI, DCAF4L2, IYD,
SCG3, CAB39, ZNF648, PDZD9, PIK3AP1, STAP1, NCK1, CENPBD1P, MMP20, ENSA, LHCGR, ZNF780A, ZNF85, LRRC40, IARS1, BAZ2B, ARID3A, ZNF266, VWA8, UHRF1, TMEM161B, UHRF2, TBC1D23, SREK1IP1, TICAM2,
FAM47B, MOAP1, ARGFX, WASHC4, TMED7-TICAM2, MYOCD, MMP16, FAM13C, MAP1S, ZFP1, AKR1B10, ANGEL2, ZNF816-ZNF321P, SORBS2, ARHGAP21, RABL2B, KCNJ3, DDX60L, STMN1, PAFAH1B2, SPTSSB, GXYLT1, SLC10A2, COLEC12, C9orf72,
RAN, ECM2, DBF4, SAMD9, WNT16, SCP2, WDHD1, TCAIM, BAG4, MMP28, SYNCRIP, KIAA1143, ZNF610, FOXN2, PRAMEF8, ZCCHC8, MTOR, EIF5A, UNC13C, IL18RAP, EHHADH, ZNF680, PDK3, BCL2L15, GINS3,
ST6GALNAC3, SLAMF7, PRAMEF12, SAA2, RGS20, LOC100132146, MTMR7, POLR2H, EIF5AL1, CCDC102B, RABL2A, NEK1, IFT70B, SPOPL, IARS2, TMEM40, ZNF493, SPATA46, LILRB2, MTF2, SIGLEC8, PGAM1, CRP, MAP3K20, VDAC2,
CTAGE1, FLYWCH1, FMO3, DPY19L4, ZNF43, KCNK1, SPOCK2, TAL1, TIAM2, PDE6B, ZNF615, SLC16A12, PGAM4, VCF2, CDNF, SRSF7, SPAG9, ERVMER34-1, TMEM184C, PFKFB2, GPR132, RP2, ARL6IP6, TRHDE, COX19,
ZNF431, PRPF38A, TCEAL6, C16orf78, AKAP11, GPR180, NSG1, EPHA5, MEIS2, SEC24A, GUCA1B, ST3GAL5, SNRNP40, CAMLG, LHFPL3, POLR3F, GANC, NCAPG, ATL2, GPN1, EIF3J, ZNF713, SULT1C4, RB1CC1, IL5,
RDH10, EPB41, ARPC5, NRG1, KCNN1, XYLB, ZNF620, TYW2, ZBED8, BLOC1S5, UNC80, OMD, PIKFYVE, ZNF559, PWWP2A, POMT2, HLTF, FRMD3, COL4A5, RRP1B, NEDD4, SLC22A15, ZFP62, LGI1, TM9SF2,
TMEM196, PRSS35, MFSD6, PPP2R5C, OBI1, ZNF302, RNF180, TRAM1, TREM1, ITCH, VAMP4, SFTPB, TWSG1, SKP1, XRN1, ZFP2, STK39, SUMO3, GBP3, SPATA18, SEMA3C, ADPRS, CLDN11, ZNF10, TMEM200A,
ADD2, SLCO1B3, MIER3, KCND2, ZNF460, SLC26A7, HPCAL4, MAP10, WDR77, ABL2, XK, NRBF2, NTN4, SH3GLB1, ZNF331, BHMT2, CDK12, RHOA, CC2D2A, CENPU, RGS18, MADCAM1, DNAI4, ZYG11A, NUF2,
ANKRD42, ABCD3, ACBD7, ZNF781, PDLIM5, KRT222, SUMF2, GFOD2, AHI1, SMARCE1, SLC25A53, EIF1, DHRS12, LRRC8C, AGGF1, PDK4, CCR6, HNRNPK, UQCR11, IBTK, ZFYVE16, CGGBP1, CCDC14, SLC24A2, SNX21,
STRN3, GRPEL2, ZNF92, NR4A2, RIN2, LINC03042, SOBP, SANBR, CCDC172, KBTBD2, CDADC1, POLE3, UBXN2B, DNAJB7, POF1B, DPY19L2, HLA-DPB1, CERK, DSEL, TAB3, ZSCAN26, EAF2, DAPP1, ANXA5, JAKMIP2,
PTGER4, CALD1, MAOA, VPS37A, ATP6V1C1, PABPC1L2A, STRADB, DGLUCY, FAM199X, ANXA1, FAP, DGKB, PCDH11X, ERI2, PCDH11Y, ACADM, THAP1, PABPC1L2B, ERCC6L2, IFT57, PRKAR1A, GTSF1L, MZT1, AMOT, IGF2BP3,
NUFIP1, TACC2, FRZB, ARHGAP24, IDH1, CCSER2, BNIP5, GOLGA6C, SIK3, ZBTB44, MOCS2, TMEM141, ERLIN2, FPR2, SERPINB9, OIT3, SLC4A10, DBX2, CX3CR1, LSS, SPAG16, MMP7, SPTLC1, UBL3, ACTC1,
PCNX3, TMEM64, C5orf22, SLC10A1, ZNF70, PLBD1, HESX1, ZNF609, TRIM58, COMMD2, COL3A1, ABHD15, STX12, SYT16, RFX5, GNG2, HSPE1-MOB4, DISC1, PHF20L1, OR7A5, PARP11, ZNF354A, MBNL3, METTL22, TIMM17A,
FOXJ3, AKAP8, PRDM10, CYP24A1, FBXL16, CYP7A1, G2E3, YTHDC2, GFOD1, ATP5MGL, SLC26A2, NCBP2, RO60, ANKRD50, ARL1, BCL2L11, NEXN, MOB4, CTNNAL1, FOXD1, SLC10A7, CCR2, TIGD6, ZNF286B, EGF,
SERPINB5, CLN8, KPNB1, PARD3B, ANGPTL1, GPRC5B, RC3H1, GLIPR1, KIF1B, CXCL11, AMACR, TMEM230, EIF5, PIAS2, ACSS3, GLCCI1, CPNE3, FHDC1, AMTN, SPANXN1, MFHAS1, ZNF45, BLOC1S4, FKBP4, PABIR3,
SOSTDC1, TMEM100, PSMD10, MAU2, DHCR24, AADAC, ME1, PDSS1, NEMF, SLC25A16, NDUFB6, ZNF30, THUMPD1, NFAT5, NKRF, FAM120B, MAP4, POSTN, ZMYM5, OSBPL10, CAAP1, FAM204A, MDM2, TAF4, ZNF322P1,
ZMAT3, WAC, CTTNBP2NL
